inositol-1,4-bisphosphate 1-phosphatase activity
Schizosaccharomyces pombe, Gene Ontology annotations

Catalysis of the reaction: 1D-myo-inositol 1,4-bisphosphate + H2O = 1D-myo-inositol 4-phosphate + phosphate.

Identifier: GO:0004441
Parent terms: is a inositol bisphosphate phosphatase activity
Aspect: molecular function
Evidence codes: IDA direct assay; IEA electronic annotation

Genes annotated directly (1):
- tol1 (3'(2'),5'-bisphosphate nucleotidase/inositol-1,4-bisphosphate 1-phosphatase): enables, IDA PMID:10850973; IEA
